acetyltransferase activator activity
Saccharomyces cerevisiae S288C, Gene Ontology annotations

Binds to and increases the activity of an acetyltransferase, an enzyme which catalyzes the transfer of an acetyl group to an acceptor molecule.

Identifier: GO:0010698
Synonyms: acetyltransferase stimulator activity
Parent terms: is a enzyme activator activity
Aspect: molecular function
Evidence codes: IBA biological aspect of ancestor; IDA direct assay; IMP mutant phenotype

Genes annotated directly (4):
- ASF1 (nucleosome assembly factor ASF1): enables, IDA (has input RTT109) PMID:21256037
- MDM20 (Mdm20p): enables, IBA
- NAT1 (peptide alpha-N-acetyltransferase complex A subunit NAT1): enables, IBA
- VPS75 (Vps75p): enables, IMP (has input RTT109) PMID:19172748; IDA PMID:19172749; IMP PMID:19172749; IDA (has input RTT109) PMID:21256037
